Organism: Homo sapiens
Source: Harmonizome dataset InterPro Predicted Protein Domain Annotations
Set type: protein domain
Association: protein-protein domain associations by sequence similarity to domain signatures
Measurement: association by computational motif search

Genes (13):
MPP4, LIN7C, MPP7, MPP3, PALS1, LIN7A, LIN7B, PALS2, MPDZ, MPP2, DLG1, PATJ, CASK

Set: L27
Link: https://www.ebi.ac.uk/interpro/entry/IPR004172
